# TP63 (tumor protein p63)

Organism: Homo sapiens
Source: ChEA3 tissue library, osteoblast
Content: genes co-expressed with the factor in samples of this tissue

Co-expressed genes (299):
ANGPTL5, BACE2, NSMAF, IL34, ITGB2, KCNK15, LUM, VCAM1, SYT12, MYO1D, SLC14A1, LGALS3, TMEM231, C1GALT1, PLEKHF1, IL16, DUXAP8, ANKRD30B, DNAI3, TNFSF18, SPATA13, RP11-115P21.1, ANKRD20A5P, ETV1, ZNF365,
ALOX12, THSD1, PROS1, CCN6, KCNS1, FUCA1, EGR2, RBM43, RP11-317M22.1, SEMA3C, BCO2, RANBP3L, GLB1L, TLR3, CD80, ANKRD20A8P, VDR, KLHL3, SPIRE1, DDO, FTCDNL1, ENPP2, LA16C-60H5.7, EGFLAM, HEXB,
MAF, AC096775.2, TNFRSF19, VIT, COL10A1, RP11-757O6.6, MSR1, PLEKHH2, PCGF5, RHOT1P1, ILDR2, PHTF1, APOL1, RAB27B, FRMD7, UNC5C, USP32P2, CLCN6, NINJ2, IRX6, NAGLU, LHFPL6, CCN3, ARVCF, CXADRP3,
UBE3AP2, DUXAP9, IDH1, RP1-200G19.1, CYP4F35P, P2RX6, DNM1P33, AC087499.4, FRY, HGF, ZNF727, SKAP2, RP11-496I2.5, GNS, LYNX1, ROS1, VPS41, RP11-411B10.5, HRK, ESR1, NTNG2, SNED1, CARD6, LPIN2, HOXC9,
C2, AL589743.1, CHST13, STAT1, IRX3, RP11-467L19.11, RP11-511H9.3, CIMAP3, OR7K1P, BANK1, P2RX7, ALPK1, RP11-927P21.4, PCNX2, NBEAP3, PTTG1IP, RBM22P3, MCC, ZNF106, VAC14, SLC38A6, CYP4V2, TM4SF20, HOXC8, HECW2,
EVI2B, ETNK1, GBA1, ABI3BP, MMP2, TBCK, AHI1, RCBTB1, C3orf80, CD74, EFCAB7, SELENOP, KCNJ15, RP11-34P13.16, SH3BP5, LRRC2, FAM106A, CTSK, ULK4, STARD5, CD109, ANKRD29, MTND2P30, PSD3, KRT31,
RP5-837O21.2, HLA-DMA, CREG1, IFT172, CDC14B, LAMP2, SDCBP, IBSP, ZBTB7C, UMAD1, PPFIA1, MEGF6, MTRNR2L2, CPED1, CREBL2, ACCS, GOLM1, TTC21A, GLRB, PC, EPDR1, RUFY1, AC008810.1, AL135745.1, OR2A3P,
NEK6, ATOSA, UBE2D3P3, SERINC5, TNFAIP6, RP5-926E3.1, RP11-73E6.2, TSC1, FLVCR2, FAP, AC016582.2, ZFYVE28, NLRP10, DGLUCY, TMEM255B, GPNMB, SCDP1, HYDIN2, MC5R, OPLAH, CRYM, ZNF468, TTC8, TAMALIN, FNIP2,
TPK1, ANKRD30BP1, OSBPL3, MCOLN3, NRN1, SWAP70, ARHGEF3, NEK11, HPS3, TRBVA, MTCO1P29, RTKN2, OOEP, ATP6V1A, BMS1P19, SLC22A23, TIMM8AP1, INA, SFRP4, KLK5, CTSD, DEPTOR, KIAA1671, SPP1, TPP1,
RP11-640N20.9, ZFAND5, PDP1, AC092066.6, PLEKHA7, NAV3, NF1P4, CTC-507E2.2, MARCHF8, FBXO32, SERPINE2, LBP, KCNH1, AIMP1P2, CTLA4, CHAD, GALNS, CACNA2D1, EXOC4, SLC48A1, SLC22A15, OR10G7, FYN, CST6, FAM111A,
SLC31A2, CTD-2345M20.2, CXADRP2, PLSCR4, RP11-589N15.1, KIAA1549, TLR1, CCDC144BP, DCAF11, LRRC27, LRRC37A13P, SLFN5, LPIN1, BBS9, KRTAP1-5, EPYC, HLA-DRB1, SPATA20, ATP6V0A1, NDFIP2, FADS1, ENPP5, CX3CR1, GJB2, LCNL1,
KLKB1, EPG5, SLC25A30, GGCX, GAS7, MRPL49P2, NHLRC3, AC073465.1, AL139333.1, CDY10P, DEFB116, GSTA5, IGHVIII-38-1, ISCA1P3, MTATP6P20, MTND2P7, PSMC1P13, RP11-1059L18.1, RP11-365P13.6, RP11-393K19.1, RP11-402D21.3, RP11-444B24.2, RP11-568J23.7, RP11-593F5.1
